# BICR 31

Organism: Homo sapiens
Source: Enrichr library DepMap WG CRISPR Screens Broad CellLines 2019
Set type: genes whose CRISPR knockout reduces the fitness of a cancer cell line
Resource: https://depmap.org/

Genes (386):
AAAS ABCC10 ABCG1 ABT1 ACD ACOT12 ADAR ADAT3 AGAP2 AIP ANKRD11 ANKRD17 APOLD1 ARF6 ARHGEF7 ARMC6 ASB6 ASF1B ATP5MG ATXN10 ATXN7L3 BATF2 BCAN BCCIP BECN1
BET1 BIRC6 BLOC1S3 BLTP2 BOD1L1 BRAT1 BRIP1 BRMS1 C1QTNF9B C3orf38 C4A CABP4 CALR CAMLG CCDC12 CCDC124 CCDC125 CCDC137 CCDC144A CCNC CCS CDCA3 CDK4 CDRT15P3 CENPP
CKAP2 CKAP2L CLCC1 CLK2 CLPB CMIP CNOT10 COA5 COMMD8 COX11 COX6A1 CPAMD8 CREBZF CRK CS CST6 CTDNEP1 CTNNA1 CTTN CUL7 CWC25 CYP4F11 CYP4F2 DAND5 DDN
DDX39B DFFB DHX29 DIAPH3 DLG5 DMKN DNAJA1 DNAJB12 DNAJB6 DNASE2 DPF2 DPPA2 DPPA3 DYNC1LI2 E2F1 EAF1 EAPP EFR3A EGFR EHBP1L1 EIF3J EIF5AL1 ELOF1 ELP4 EPC2
ESCO2 FAHD2A FAM89B FANCM FBXW11 FDX1 FDX2 FECH FEM1A FIBP FIGNL1 FIS1 FLII FOSL1 FOXL2 FOXM1 FUBP1 GAB2 GAS2L2 GATAD2A GEMIN2 GGNBP2 GLRX3 GON4L GPI
GSC2 GTF2H2 H2AC18 H2BC15 H2BC21 H2BC3 HCRTR1 HEXIM1 HK2 HLA-G HNRNPCL1 HNRNPF HNRNPUL2 HOXC4 HROB HSP90AB1 HSPA1A IER3IP1 ILK INO80B INO80C INTS12 IQGAP3 ITGA3 KCNK4
KHSRP KIF18B KIF20A KIF22 KIF2C KLF1 KLLN KRT17 KRTAP4-7 KRTAP5-9 L3MBTL1 LAMTOR1 LARP1 LCMT1 LIG3 LIMS1 LIN52 LIN54 LMNB1 LPAR2 LPCAT3 LST1 LTB4R2 LTBP3 LYL1
LYZL4 MAD2L1BP MAEA MAP2K7 MAP3K11 MAP4K2 MARK2 MAST1 MCRS1 MDC1 ME2 MED25 MED27 MEN1 MGAT1 MIMS1 MINDY2 MRPL1 MRPL24 MRPL51 MRPS28 MRPS30 MT2A MTA2 MUS81
MXRA7 MYB MYBPHL NAA40 NACC1 NAGLU NCOA4 NDUFAF7 NDUFB3 NDUFS8 NDUFV1 NEMF NEUROG3 NFATC2IP NFYA NPM3 NSD1 NSMCE4A NSRP1 NT5C3B NUDT8 NUFIP1 NUP58 OGA OGDH
OGFOD1 OGFR OR1E2 OR2A1 OST4 PACS1 PAICS PALB2 PAQR3 PCNX3 PCSK9 PDCL PDE12 PDE1C PDZK1IP1 PEF1 PEX1 PFDN4 PGLS PGPEP1 PI4KB PIGB PLGLB2 PMM2 POC1A
POLQ POLR1G PPIAL4D PPME1 PPP1R14B PRCC PRDX2 PRODH PRPF39 PSME2 PUM1 PYGM QRICH1 RAB10 RAB23 RAB35 RAD1 RAD23A RASD1 RBM15 RBM33 RBX1 RELA RFC1 RFFL
RFK RHEB RHOA RMND5A RNASE13 RNASEH2A RNF115 RNF181 RNF41 RPL26L1 RRAGA RTN3 SACK1H SAP130 SCAF1 SCAF4 SCAF8 SCGB2A1 SCYL1 SEPHS1 SIVA1 SLC16A1 SLC16A5 SLC25A19 SLC25A28
SLC2A1 SLC35D1 SLC4A5 SLC5A9 SLX9 SMARCA4 SMARCA5 SMCR8 SNAP29 SNRPA SNRPB2 SOCS3 SOS1 SP1 SPAG5 SPINT2 SPTSSA ST20 STAMBP STUB1 STX10 SUCO SUPT20H SYT15 TADA1
TADA2B TAF12 TAF13 TAF1A TAF5L TAF6L TBC1D28 TBL1XR1 TBP THEM5 TM2D1 TM2D2 TM2D3 TM7SF2 TMEM127 TMEM167A TMOD4 TPBGL TRIM49C TRIM9 TRIP12 TRIP13 TRIT1 TRMT1 TRNAU1AP
TSACC TTC39C TTC5 TUBA3D TUBB4B TUSC2 UBE2C UBE2Z UPF3A UQCC1 UQCC2 USE1 USP19 VCPIP1 VPS37C VPS72 VTI1B WDR54 WDR83 WDR83OS WRAP53 XPA XPOT YAP1 YJEFN3
YPEL1 ZBTB12 ZBTB39 ZFP36L1 ZNF100 ZNF133 ZNF335 ZNF430 ZNF511 ZNF658 ZNF714
